Gene set: Esophagus - Mucosa Male 40-49
Species: Homo sapiens
Database: Enrichr library GTEx Tissues V8 2023
Set type: genes expressed above or below average in a tissue or tissue sample
Resource: https://gtexportal.org/home/

Up-regulated or higher (100):
- A2ML1 (alpha-2-macroglobulin like 1)
- ADH7 (alcohol dehydrogenase 7 (class IV), mu or sigma polypeptide)
- ALDH3A1 (aldehyde dehydrogenase 3 family member A1)
- ANXA1 (annexin A1)
- AQP3 (aquaporin 3 (Gill blood group))
- BARX2 (BARX homeobox 2)
- CALML3 (calmodulin like 3)
- CAPN1 (calpain 1)
- CAPN14 (calpain 14)
- CLCA2 (chloride channel accessory 2)
- CRABP2 (cellular retinoic acid binding protein 2)
- CRNN (cornulin)
- CSTA (cystatin A)
- CSTB (cystatin B)
- CYSRT1 (cysteine rich tail 1)
- DSC2 (desmocollin 2)
- DSG3 (desmoglein 3)
- DYNAP (dynactin associated protein)
- ECM1 (extracellular matrix protein 1)
- EMP1 (epithelial membrane protein 1)
- ENDOU (endonuclease, poly(U) specific)
- EPGN (epithelial mitogen)
- EPHA1 (EPH receptor A1)
- ERO1A (endoplasmic reticulum oxidoreductase 1 alpha)
- ESPL1 (extra spindle pole bodies like 1, separase)
- EVPLL (envoplakin like)
- FABP5 (fatty acid binding protein 5)
- FGFBP1 (fibroblast growth factor binding protein 1)
- FUT6 (fucosyltransferase 6)
- GBP6 (guanylate binding protein family member 6)
- GJB2 (gap junction protein beta 2)
- GJB6 (gap junction protein beta 6)
- GPR78 (G protein-coupled receptor 78)
- GRHL3 (grainyhead like transcription factor 3)
- GSTP1 (glutathione S-transferase pi 1)
- IGFL1 (IGF like family member 1)
- IL1RN (interleukin 1 receptor antagonist)
- KLK10 (kallikrein related peptidase 10)
- KLK12 (kallikrein related peptidase 12)
- KLK13 (kallikrein related peptidase 13)
- KRT13 (keratin 13)
- KRT15 (keratin 15)
- KRT4 (keratin 4)
- KRT6A (keratin 6A)
- KRT6B (keratin 6B)
- KRT6C (keratin 6C)
- LYPD2 (LY6/PLAUR domain containing 2)
- MALL (mal, T cell differentiation protein like)
- MPZL2 (myelin protein zero like 2)
- MUC21 (mucin 21, cell surface associated)
- NMU (neuromedin U)
- OTOP3 (otopetrin 3)
- PADI1 (peptidyl arginine deiminase 1)
- PAX9 (paired box 9)
- PITX1 (paired like homeodomain 1)
- PPL (periplakin)
- PRSS27 (serine protease 27)
- RAB10 (RAB10, member RAS oncogene family)
- RAB25 (RAB25, member RAS oncogene family)
- RAET1E (retinoic acid early transcript 1E)
- RAET1G (retinoic acid early transcript 1G)
- RAET1L (retinoic acid early transcript 1L)
- RHCG (Rh family C glycoprotein)
- RHOD (ras homolog family member D)
- RNF223 (ring finger protein 223)
- S100A14 (S100 calcium binding protein A14)
- S100A16 (S100 calcium binding protein A16)
- S100A2 (S100 calcium binding protein A2)
- S100A8 (S100 calcium binding protein A8)
- SACK1A (scaffolding CK1 anchoring protein A)
- SAMD9 (sterile alpha motif domain containing 9)
- SERPINB13 (serpin family B member 13)
- SERPINB2 (serpin family B member 2)
- SERPINB3 (serpin family B member 3)
- SFN (stratifin)
- SMAGP (small cell adhesion glycoprotein)
- SPINK5 (serine peptidase inhibitor Kazal type 5)
- SPRR1A (small proline rich protein 1A)
- SPRR2A (small proline rich protein 2A)
- SPRR3 (small proline rich protein 3)
- TACSTD2 (tumor associated calcium signal transducer 2)
- TGM1 (transglutaminase 1)
- TGM3 (transglutaminase 3)
- TMEM184A (transmembrane protein 184A)
- TMEM40 (transmembrane protein 40)
- TMPRSS11A (transmembrane serine protease 11A)
- TMPRSS11B (transmembrane serine protease 11B)
- TMPRSS11E (transmembrane serine protease 11E)
- TMPRSS11F (transmembrane serine protease 11F)
- TMPRSS4 (transmembrane serine protease 4)
- TRIM16 (tripartite motif containing 16)
- TTC22 (tetratricopeptide repeat domain 22)
- TTC9 (tetratricopeptide repeat domain 9)
- TTLL12 (tubulin tyrosine ligase like 12)
- TXN (thioredoxin)
- TXNDC17 (thioredoxin domain containing 17)
- UGT1A7 (UDP glucuronosyltransferase family 1 member A7)
- USH1G (USH1 protein network component sans)
- VSIG10L (V-set and immunoglobulin domain containing 10 like)
- ZNF185 (zinc finger protein 185 with LIM domain)
